Organism: Danio rerio
Source: Gene Ontology annotations
Aspect: molecular function
Evidence codes: IBA biological aspect of ancestor; IDA direct assay

Genes annotated directly (4):
- phf24 (PHD finger protein 24): enables, IBA
- guca1ab.2: enables, IBA
- guca1aa: enables, IDA PMID:21829700
- guca1ab.1: enables, IDA PMID:21829700; IDA PMID:23940527; IDA PMID:38662574

GO term: calcium sensitive guanylate cyclase activator activity
Binds to and increases the activity of guanylate cyclase in response to a change in calcium ion concentration.
Identifier: GO:0008048
Parent terms: is a guanylate cyclase activator activity
